CC2D1A (coiled-coil and C2 domain containing 1A)
Homo sapiens, ChEA3 tissue library, urinary

Content: genes co-expressed with the factor in samples of this tissue

Co-expressed genes (300):
SCRIB, REXO1, PPP6R1, STK11, ARHGAP39, CEP170B, BICRA, NDOR1, ATP13A1, ZNF865, PCNX3, DOT1L, MED25, FZR1, ALDH16A1, TMEM259, NACC1, SYMPK, INTS1, OGFR, FSCN2, AMH, WIZ, ARRDC1, MIER2,
STRN4, PRR12, CAPN15, CSNK1G2, ZNF296, PIDD1, GMEB2, ATG2A, SCAF1, CCDC120, ZFPM1, TRIM11, ZBTB7A, BRF1, LEMD2, SBF1, RFX1, MIGA2, APC2, LRFN3, PAK4, MAP2K7, ADAT3, AGAP3, MAP3K10,
C1orf159, ZNF787, KLC2, RAB40C, SNAPC4, NELFA, PLEKHH3, DCAF15, FBRSL1, CHERP, HDAC10, TYK2, TIGD5, DMWD, CAMSAP3, ZNF213, POLRMT, NR2F6, RANBP3, PRR7, BTBD2, PRKCSH, MAP1S, ABHD17A, SIRT7,
AKT1S1, TBC1D10B, PPP2R3B, DDA1, IRF3, XAB2, CIC, MBD3, ZC3H3, CLASRP, LSR, HGS, TRAPPC14, OGFOD3, ZNF512B, DVL1, GLI4, RABL6, TNK2, TNPO2, MEX3D, LMF2, HSF1, ZNF579, PPP1R37,
DRD4, ZNF444, FBRS, IRF2BP1, ZNF316, MROH6, MTG2, NPDC1, UCKL1, FBXL6, PRKD2, CTC-281F24.5, ABCA7, ZDHHC8, CPSF1, LRRC26, KIFC2, PITPNM1, ZNF335, SBNO2, TMEM175, TSC22D4, ADCK5, SHKBP1, HCFC1,
TONSL, TMEM201, GRIN3B, RAVER1, PHRF1, DHX34, TSEN54, NELFB, MRPL4, AXIN1, TNRC18, FAAP100, SF3A2, KLF16, MTSS2, NCLN, SUPT5H, TBL3, MAP2K2, RHOT2, CAPN10, MLLT1, PNKP, HES4, MTA1,
GATAD2A, TJAP1, TRIM28, FASTK, CACTIN, TRABD, CSNK1D, ULK1, INPP5E, ADAMTS13, TPRN, ABHD16B, ABHD8, IGHMBP2, NXPH4, ATP13A2, P2RY11, UPF1, ZFTRAF1, WNK2, TELO2, BRAT1, HMG20B, PIK3R2, ATG4D,
AP3D1, SART1, FBXL19, PRICKLE3, CEP131, PICK1, FRAT1, SSBP4, SAMD1, ZNF324, MVB12A, ASIC3, KMT2B, GPR137, CLDN15, TEDC1, ZNF707, ZNF219, PPP1R12C, CTU1, LRRC56, H2AX, PIAS4, FIZ1, EVI5L,
CBARP, DDX54, SLC35H1, DPP9, USP20, MAP7D1, CIZ1, GGA1, LOC440461, RNF31, KAT2A, CTBP1, PEX6, GTPBP3, MED15, GRK2, ARHGDIA, CHTF18, DGKQ, ANKRD13B, ASPSCR1, MEPCE, DUS3L, SLC75A1, PPP1R26,
TRAF4, ZBTB17, ACAP3, PELP1, INTS11, PACSIN3, ZNF580, EML3, ADM5, RHBDD3, MEGF8, GIGYF1, TAF6L, RAI1, ZNF517, RCE1, MYPOP, GIPC1, PCSK4, YIPF2, RNF225, FBXW9, SEC16A, ELL, WRNIP1,
SH3GL1, FOXO6, SIN3B, GAK, ZNF668, ZNF282, NCKAP5L, ANKRD9, SMARCA4, FASN, DUS1L, RNF126, ZC3H4, GET4, LRRC14, RFNG, SGSM3, PRRC2A, MED26, ZC3H18, AP5B1, NFKBIB, PPDPF, POLD1, GNA11,
XRCC3, ADGRL1, AP2A1, BRME1, TBC1D17, DDX51, DLK2, CBX8, GIT1, IDUA, TMEM250, TMEM86B, LRWD1, ZNF446, TCF3, NECAB3, GSK3A, MAFK, MAEA, SPPL2B, E4F1, SETD1A, TMEM190, SPRN, PCED1A
